# deoxyribonucleotide catabolic process

Organism: Xenopus laevis
Source: Gene Ontology annotations
Aspect: biological process
Evidence codes: IEA electronic annotation; ISS sequence or structural similarity

The chemical reactions and pathways resulting in the breakdown of a deoxyribonucleotide, a compound consisting of deoxyribonucleoside (a base linked to a deoxyribose sugar) esterified with a phosphate group at either the 3' or 5'-hydroxyl group of the sugar.

Genes annotated directly (4):
- nt5m.L (5',3'-nucleotidase, mitochondrial L homeolog): acts upstream of or within, IEA
- dera.S (deoxyribose-phosphate aldolase (putative) S homeolog): acts upstream of or within, IEA
- nt5m.S (5',3'-nucleotidase, mitochondrial S homeolog): acts upstream of or within, IEA
- samhd1.L (SAM domain and HD domain 1 L homeolog): acts upstream of or within, ISS

Identifier: GO:0009264
Synonyms: deoxyribonucleotide breakdown; deoxyribonucleotide catabolism; deoxyribonucleotide degradation
Parent terms: is a catabolic process; is a deoxyribonucleotide metabolic process
